# MP_ABNORMAL_HIPPOCAMPUS_PYRAMIDAL_CELL_LAYER

Organism: Mus musculus
Source: MSigDB 2026.2.Mm, Mammalian Phenotype Ontology

any structural anomaly of the cytoarchitectural term denoting the layer of the hippocampus in which pyramidal cells are predominant. Its location is superficial to the Stratum oriens; it is deep to the Stratum radiatum in area CA1 and area CA2 and deep to the Stratum lucidum in area CA3

Members (71):
- Ywhae (tyrosine 3-monooxygenase/tryptophan 5-monooxygenase activation protein, epsilon polypeptide)
- Pou1f1 (POU domain, class 1, transcription factor 1)
- Stam (signal transducing adaptor molecule (SH3 domain and ITAM motif) 1)
- Cacng8 (calcium channel, voltage-dependent, gamma subunit 8)
- Tuba1a (tubulin, alpha 1A)
- Bicd2 (BICD cargo adaptor 2)
- Clstn3 (calsyntenin 3)
- Usp14 (ubiquitin specific peptidase 14)
- Lyst (lysosomal trafficking regulator)
- Eif4ebp2 (eukaryotic translation initiation factor 4E binding protein 2)
- Dcx (doublecortin)
- Ywhaz (tyrosine 3-monooxygenase/tryptophan 5-monooxygenase activation protein, zeta polypeptide)
- Dab1 (disabled 1)
- Eml1 (echinoderm microtubule associated protein like 1)
- Pafah1b1 (platelet-activating factor acetylhydrolase, isoform 1b, subunit 1)
- Ythdf1 (YTH N6-methyladenosine RNA binding protein 1)
- Kcnj6 (potassium inwardly-rectifying channel, subfamily J, member 6)
- Pik3r4 (phosphoinositide-3-kinase regulatory subunit 4)
- Kctd13 (potassium channel tetramerisation domain containing 13)
- Crmp1 (collapsin response mediator protein 1)
- Gmppa (GDP-mannose pyrophosphorylase A)
- Ehmt1 (euchromatic histone methyltransferase 1)
- Islr2 (immunoglobulin superfamily containing leucine-rich repeat 2)
- Ncam1 (neural cell adhesion molecule 1)
- Lmx1a (LIM homeobox transcription factor 1 alpha)
- Shank1 (SH3 and multiple ankyrin repeat domains 1)
- Gli3 (GLI-Kruppel family member GLI3)
- Epg5 (ectopic P-granules 5 autophagy tethering factor)
- Csf1 (colony stimulating factor 1 (macrophage))
- Dlg4 (discs large MAGUK scaffold protein 4)
- Cln3 (CLN3 lysosomal/endosomal transmembrane protein, battenin)
- Cdh2 (cadherin 2)
- Hdac2 (histone deacetylase 2)
- Syn1 (synapsin I)
- Reln (reelin)
- Klf7 (Kruppel-like transcription factor 7 (ubiquitous))
- Ap5z1 (adaptor-related protein complex 5, zeta 1 subunit)
- Ndel1 (nudE neurodevelopment protein 1 like 1)
- Fyn (Fyn proto-oncogene, Src family tyrosine kinase)
- Clcn7 (chloride channel, voltage-sensitive 7)
- Klk8 (kallikrein related-peptidase 8)
- Mvp (major vault protein)
- Trib2 (tribbles pseudokinase 2)
- Cdk5r1 (cyclin dependent kinase 5, regulatory subunit 1)
- Arid1b (AT-rich interaction domain 1B)
- Mapt (microtubule-associated protein tau)
- Cpeb3 (cytoplasmic polyadenylation element binding protein 3)
- Ctnna2 (catenin alpha 2)
- Adgrb1 (adhesion G protein-coupled receptor B1)
- Kalrn (kalirin, RhoGEF kinase)
- Abi2 (abl interactor 2)
- Nr4a3 (nuclear receptor subfamily 4, group A, member 3)
- Tnr (tenascin R)
- Efna3 (ephrin A3)
- Ireb2 (iron responsive element binding protein 2)
- Clcn3 (chloride channel, voltage-sensitive 3)
- Apc2 (APC regulator of WNT signaling pathway 2)
- Atp1a3 (ATPase, Na+/K+ transporting, alpha 3 polypeptide)
- Slc1a2 (solute carrier family 1 (glial high affinity glutamate transporter), member 2)
- Cd81 (CD81 antigen)
- Spg11 (SPG11, spatacsin vesicle trafficking associated)
- Fus (fused in sarcoma)
- Lrp8 (low density lipoprotein receptor-related protein 8, apolipoprotein e receptor)
- Susd4 (sushi domain containing 4)
- C1qa (complement component 1, q subcomponent, alpha polypeptide)
- Syngap1 (synaptic Ras GTPase activating protein 1 homolog (rat))
- Pten (phosphatase and tensin homolog)
- Caln1 (calneuron 1)
- Fmr1 (fragile X messenger ribonucleoprotein 1)
- Dpysl4 (dihydropyrimidinase-like 4)
- Zbtb18 (zinc finger and BTB domain containing 18)

Exact source: MP:0008284
